# Human parainfluenza virus 2 phospho-protein (gene: V)

Organism: Homo sapiens
Source: Enrichr library Virus-Host PPI P-HIPSTer 2020
Set type: human proteins that interact, or are predicted to interact, with a virus or viral protein
Resource: http://phipster.org/

Genes (13):
CTNNB1 DDB1 GRB2 SFN SRC STAT1 STAT3 YWHAB YWHAE YWHAG YWHAH YWHAQ YWHAZ
